Therapeutic Target Database, clinical trial target

Drugs by highest clinical status
Phase 2/3: Arimoclomol (modulator)
Phase 2: Heat shock protein vaccine


Target: Heat shock protein (HSP)
